Organism: Homo sapiens
Source: Harmonizome dataset GeneRIF Biological Term Annotations
Set type: biological term
Association: gene-biological term associations from literature-supported statements describing functions of genes
Measurement: association by literature curation

Genes (17):
- MLLT10 (MLLT10 histone lysine methyltransferase DOT1L cofactor)
- MAPK3 (mitogen-activated protein kinase 3)
- BAX (BCL2 associated X, apoptosis regulator)
- PRPF19 (pre-mRNA processing factor 19)
- AKAP13 (A-kinase anchoring protein 13)
- PEX13 (peroxisomal biogenesis factor 13)
- BRAP (BRCA1 associated protein)
- MYD88 (MYD88 innate immune signal transduction adaptor)
- CRYAB (crystallin alpha B)
- MAPK1 (mitogen-activated protein kinase 1)
- BDKRB1 (bradykinin receptor B1)
- IRAK4 (interleukin 1 receptor associated kinase 4)
- FSTL3 (follistatin like 3)
- OR1D2 (olfactory receptor family 1 subfamily D member 2)
- CDKN1A (cyclin dependent kinase inhibitor 1A)
- CRYAA (crystallin alpha A)
- SLC46A1 (solute carrier family 46 member 1)

Gene set: homooligomerization
